# atherosclerosis

Organism: Danio rerio
Source: Alliance of Genome Resources disease annotations
Evidence codes: IEA electronic annotation

An arteriosclerotic cardiovascular disease that is characterized by the build-up of fatty material and calcium deposition in the arterial wall resulting in partial or complete occlusion of the arterial lumen. Disease is located within the tunica intima of large and small arteries.

Associated genes (108):
- add1 (adducin 1 (alpha)): implicated via orthology, IEA based on ADD1 (Hsa)
- adipoqa (adiponectin, C1Q and collagen domain containing, a): implicated via orthology, IEA based on ADIPOQ (Hsa)
- adipoqb (adiponectin, C1Q and collagen domain containing, b): implicated via orthology, IEA based on ADIPOQ (Hsa)
- agt (angiotensinogen): implicated via orthology, IEA based on Agt (Rno)
- agxt2 (alanine--glyoxylate aminotransferase 2): implicated via orthology, IEA based on AGXT2 (Hsa)
- apcs (amyloid P component, serum): marker via orthology, IEA based on CRP (Hsa)
- apoa1a (apolipoprotein A1a): implicated via orthology, IEA based on APOA1 (Hsa)
- apoa1b (apolipoprotein A1b): implicated via orthology, IEA based on APOA1 (Hsa)
- apoea (apolipoprotein Ea): implicated via orthology, IEA based on APOE (Hsa), Apoe (Rno)
- apoeb (apolipoprotein Eb): implicated via orthology, IEA based on APOE (Hsa), Apoe (Rno)
- bcl2a (BCL2 apoptosis regulator a): marker via orthology, IEA based on Bcl2 (Rno)
- casp3a (caspase 3, apoptosis-related cysteine peptidase a): marker via orthology, IEA based on Casp3 (Rno)
- casp3b (caspase 3, apoptosis-related cysteine peptidase b): marker via orthology, IEA based on Casp3 (Rno)
- casr (calcium sensing receptor): marker via orthology, IEA based on CASR (Hsa), Casr (Rno)
- cav1 (caveolin 1): marker via orthology, IEA based on Cav1 (Rno)
- ccn1 (cellular communication network factor 1): marker via orthology, IEA based on CCN1 (Hsa)
- ccnd1 (cyclin D1): marker via orthology, IEA based on Ccnd1 (Rno)
- cd36 (CD36 molecule (CD36 blood group)): marker via orthology, IEA based on Cd36 (Rno)
- cd40 (CD40 molecule, TNF receptor superfamily member 5): marker via orthology, IEA based on Cd40 (Rno)
- cd40lg (CD40 ligand): marker via orthology, IEA based on CD40LG (Hsa), Cd40lg (Rno) | implicated via orthology, IEA based on Cd40lg (Rno)
- clu (clusterin): implicated via orthology, IEA based on CLU (Hsa), Clu (Rno)
- col4a2 (collagen, type IV, alpha 2): implicated via orthology, IEA based on COL4A2 (Hsa)
- cpe (carboxypeptidase E): marker via orthology, IEA based on CPE (Hsa)
- crp3 (C-reactive protein 3): marker via orthology, IEA based on CRP (Hsa)
- crp4 (C-reactive protein 4): marker via orthology, IEA based on CRP (Hsa)
- crp5 (c-reactive protein, pentraxin-related 5): marker via orthology, IEA based on CRP (Hsa)
- crp6 (C-reactive protein 6): marker via orthology, IEA based on CRP (Hsa)
- crp7 (C-reactive protein 7): marker via orthology, IEA based on CRP (Hsa)
- csf1a (colony stimulating factor 1a (macrophage)): marker via orthology, IEA based on CSF1 (Hsa)
- csf1b (colony stimulating factor 1b (macrophage)): marker via orthology, IEA based on CSF1 (Hsa)
- dab2ipa (DAB2 interacting protein a): marker via orthology, IEA based on DAB2IP (Hsa)
- dab2ipb (DAB2 interacting protein b): marker via orthology, IEA based on DAB2IP (Hsa)
- dre-mir-21-1 (microRNA 21-1): marker via orthology, IEA based on MIR21 (Hsa)
- dre-mir-21-2 (microRNA 21-2): marker via orthology, IEA based on MIR21 (Hsa)
- fas (Fas cell surface death receptor): marker via orthology, IEA based on Fas (Rno)
- fgf21 (fibroblast growth factor 21): marker via orthology, IEA based on FGF21 (Hsa)
- fto (FTO alpha-ketoglutarate dependent dioxygenase): implicated via orthology, IEA based on FTO (Hsa)
- glula (glutamate-ammonia ligase (glutamine synthase) a): marker via orthology, IEA based on GLUL (Hsa)
- glulb (glutamate-ammonia ligase (glutamine synthase) b): marker via orthology, IEA based on GLUL (Hsa)
- gpx3 (glutathione peroxidase 3): marker via orthology, IEA based on GPX3 (Hsa), Gpx3 (Rno)
- grna (granulin a): marker via orthology, IEA based on GRN (Hsa)
- grnb (granulin b): marker via orthology, IEA based on GRN (Hsa)
- hmgb1a (high mobility group box 1a): marker via orthology, IEA based on Hmgb1 (Rno)
- hmgb1b (high mobility group box 1b): marker via orthology, IEA based on Hmgb1 (Rno)
- hnrnpca (heterogeneous nuclear ribonucleoprotein C a): marker via orthology, IEA based on HNRNPC (Hsa)
- hnrnpcb (heterogeneous nuclear ribonucleoprotein C b): marker via orthology, IEA based on HNRNPC (Hsa)
- hp (haptoglobin): marker via orthology, IEA based on Hp (Rno)
- hsp70.1 (heat shock cognate 70-kd protein, tandem duplicate 1): implicated via orthology, IEA based on HSPA1A (Hsa), HSPA1B (Hsa) | marker via orthology, IEA based on HSPA1A (Hsa)
- hsp70.3 (heat shock cognate 70-kd protein, tandem duplicate 3): marker via orthology, IEA based on HSPA1A (Hsa) | implicated via orthology, IEA based on HSPA1A (Hsa), HSPA1B (Hsa)
- hsp70l (heat shock cognate 70-kd protein, like): implicated via orthology, IEA based on HSPA1A (Hsa), HSPA1B (Hsa) | marker via orthology, IEA based on HSPA1A (Hsa)
- hspa1b (heat shock protein family A (Hsp70) member 1B): implicated via orthology, IEA based on HSPA1A (Hsa), HSPA1B (Hsa) | marker via orthology, IEA based on HSPA1A (Hsa)
- itgam.2 (integrin, alpha M (complement component 3 receptor 3 subunit), tandem duplicate 2): marker via orthology, IEA based on ITGAM (Hsa)
- itln1 (intelectin 1): marker via orthology, IEA based on ITLN1 (Hsa)
- itln2 (intelectin 2): marker via orthology, IEA based on ITLN1 (Hsa)
- itln3 (intelectin 3): marker via orthology, IEA based on ITLN1 (Hsa)
- itln4 (intelectin 4): marker via orthology, IEA based on ITLN1 (Hsa)
- jak2a (Janus kinase 2a): marker via orthology, IEA based on Jak2 (Rno)
- jak2b (Janus kinase 2b): marker via orthology, IEA based on Jak2 (Rno)
- kmt2d (lysine methyltransferase 2D): marker via orthology, IEA based on KMT2D (Hsa)
- ldlra (low density lipoprotein receptor a): implicated via orthology, IEA based on Ldlr (Rno)
- ldlrb (low density lipoprotein receptor b): implicated via orthology, IEA based on Ldlr (Rno)
- lsm4 (LSM4 homolog, U6 small nuclear RNA and mRNA degradation associated): marker via orthology, IEA based on LSM4 (Hsa)
- mir140 (microRNA 140): marker via orthology, IEA based on MIR140 (Hsa)
- mir146a (microRNA 146a): marker via orthology, IEA based on MIR146A (Hsa)
- mir223 (microRNA 223): marker via orthology, IEA based on MIR223 (Hsa)
- mmp2 (matrix metallopeptidase 2): marker via orthology, IEA based on Mmp2 (Rno)
- mmp9 (matrix metallopeptidase 9): marker via orthology, IEA based on MMP9 (Hsa)
- mrpl45 (mitochondrial ribosomal protein L45): marker via orthology, IEA based on MRPL45 (Hsa)
- mthfr (methylenetetrahydrofolate reductase (NAD(P)H)): implicated via orthology, IEA based on MTHFR (Hsa)
- ngfa (nerve growth factor a (beta polypeptide)): marker via orthology, IEA based on NGF (Hsa)
- ngfb (nerve growth factor b (beta polypeptide)): marker via orthology, IEA based on NGF (Hsa)
- ngfra (nerve growth factor receptor a (TNFR superfamily, member 16)): marker via orthology, IEA based on NGFR (Hsa)
- ngfrb (nerve growth factor receptor b): marker via orthology, IEA based on NGFR (Hsa)
- nono (non-POU domain containing, octamer-binding): marker via orthology, IEA based on NONO (Hsa)
- nppb (natriuretic peptide B): marker via orthology, IEA based on NPPB (Hsa) | implicated via orthology, IEA based on NPPB (Hsa)
- nr1h3 (nuclear receptor subfamily 1, group H, member 3): implicated via orthology, IEA based on NR1H3 (Hsa) | marker via orthology, IEA based on NR1H3 (Hsa)
- parp14rs4 (poly(ADP-ribose) polymerase family member 14-related sequence 4): marker via orthology, IEA based on PARP15 (Hsa)
- pcsk5a (proprotein convertase subtilisin/kexin type 5a): marker via orthology, IEA based on PCSK5 (Hsa)
- pcsk5b (proprotein convertase subtilisin/kexin type 5b): marker via orthology, IEA based on PCSK5 (Hsa)
- pdgfd (platelet derived growth factor d): marker via orthology, IEA based on PDGFD (Hsa)
- pecam1a (platelet and endothelial cell adhesion molecule 1a): marker via orthology, IEA based on PECAM1 (Hsa)
- pecam1b (platelet and endothelial cell adhesion molecule 1b): marker via orthology, IEA based on PECAM1 (Hsa)
- phactr1 (phosphatase and actin regulator 1): implicated via orthology, IEA based on PHACTR1 (Hsa)
- pla2g7 (phospholipase A2, group VII (platelet-activating factor acetylhydrolase, plasma)): implicated via orthology, IEA based on PLA2G7 (Hsa)
- plaua (plasminogen activator, urokinase a): marker via orthology, IEA based on PLAU (Hsa)
- plaub (plasminogen activator, urokinase b): marker via orthology, IEA based on PLAU (Hsa)
- pltp (phospholipid transfer protein): marker via orthology, IEA based on PLTP (Hsa)
- pon1 (paraoxonase 1): implicated via orthology, IEA based on PON1 (Hsa), PON3 (Hsa) | marker via orthology, IEA based on PON1 (Hsa)
- pon2 (paraoxonase 2): implicated via orthology, IEA based on PON3 (Hsa)
- pon3.1 (paraoxonase 3, tandem duplicate 1): implicated via orthology, IEA based on PON3 (Hsa)
- ptges3a (prostaglandin E synthase 3a (cytosolic)): marker via orthology, IEA based on PTGES3 (Hsa)
- ptges3b (prostaglandin E synthase 3b (cytosolic)): marker via orthology, IEA based on PTGES3 (Hsa)
- ptgis (prostaglandin I2 (prostacyclin) synthase): marker via orthology, IEA based on PTGIS (Hsa)
- rbp4 (retinol binding protein 4, plasma): marker via orthology, IEA based on Rbp4 (Rno); IEA based on RBP4 (Hsa)
- sele (selectin E): marker via orthology, IEA based on Selp (Rno)
- selp (selectin P): marker via orthology, IEA based on Selp (Rno)
- sergef (secretion regulating guanine nucleotide exchange factor): marker via orthology, IEA based on SERGEF (Hsa)
- si:ch211-194p6.12 (si:ch211-194p6.12): marker via orthology, IEA based on ITLN1 (Hsa)
- sirt1 (sirtuin 1): marker via orthology, IEA based on SIRT1 (Hsa)
- stat3 (signal transducer and activator of transcription 3 (acute-phase response factor)): marker via orthology, IEA based on Stat3 (Rno)
- stau1 (staufen double-stranded RNA binding protein 1): marker via orthology, IEA based on STAU1 (Hsa)
- ubr1 (ubiquitin protein ligase E3 component n-recognin 1): marker via orthology, IEA based on UBR1 (Hsa)
- ucn3l (urocortin 3, like): marker via orthology, IEA based on UCN2 (Hsa)
- vim (vimentin): implicated via orthology, IEA based on VIM (Hsa)
- viml (vimentin like): implicated via orthology, IEA based on VIM (Hsa)
- wiza (WIZ zinc finger a): marker via orthology, IEA based on WIZ (Hsa)
- wizb (WIZ zinc finger b): marker via orthology, IEA based on WIZ (Hsa)
- zgc:153219 (zgc:153219): marker via orthology, IEA based on ITLN1 (Hsa)

Further genes annotated to more specific terms (21):
abca1a abca1b b2m capn1 cxcl8b.3 edn1 icam3 kalrna kalrnb myocd npy npy1r npy2r npy2rl p2ry12 serpine1 si:ch73-208g10.1 trpa1a trpa1b vcam1b zmp:0000001138

Identifier: DOID:1936
Synonyms: ALP; Atherogenesis; ATHEROGENIC LIPOPROTEIN PHENOTYPE; ATHS
Parent terms: is a arteriosclerotic cardiovascular disease
Child terms with annotated genes: peripheral artery disease (16); aortic atherosclerosis (15); cerebral atherosclerosis (2)
